Organism: Mus musculus
Source: TFLink, small- and large-scale evidence

Targets (95):
2210418O10Rik 3110070M22Rik Abcf1 Abcg2 Agpat1 Aip Akip1 Anapc5 Bicra Bptf Btnl10 Cabp1 Cacnb1 Cacybp Ccdc39 Cdc42 Cebpb Cep76 Cited4 Coil Dbn1 Dhx32 Dnah14 Dpm1 Dux
Dynlt1 Ebag9 Eef1e1 Esp8 Exoc6 Gm10715 Gm10717 Gm10718 Gm10719 Gm10720 Gm10722 Gm10801 Gm11168 Gm14401 Gm20481 Gm21738 Gpc2 Hip1r Hnrnph1 Hsp90ab1 Kcnh7 Kif19b Klhl42 Lin52 Lrrn4
Marchf9 Mid1 Mmut Mrpl48 Msh4 Mxi1 Ngef Notum Nr2f6 Nudc Nup43 Pgam5 Podn Podnl1 Polrmt Pomp Ppil4 Pygm Rad23a Radil Rbm6 Rimbp2 Rpl27 Rraga Rrbp1
Rrp9 Rsbn1l Scarf2 Secisbp2 Septin4 Serinc5 Sfi1 Sgce Smarca5 Smarcb1 St8sia1 Tbc1d1 Tet2 Tmc4 Tmem267 Tpd52 Tsfm Tsr1 Yars1 Zfp1006

Transcription factor: Ubn1 (ubinuclein 1)
